# small testis (part 2 of 2)

Organism: Mus musculus
Source: Mouse Genome Informatics, Mammalian Phenotype annotations of single-gene genotypes

reduced size of the male reproductive glands

Genes whose perturbation gives this phenotype, continued:
- Bub1: Bub1<tm3.1Jvd>/Bub1<tm3.1Jvd> PMID:23209306
- Spata31f3: Spata31f3<em1(IMPC)Ccpcz>/Spata31f3<em1(IMPC)Ccpcz>
- Prkcq: Prkcq<tm1.1(KOMP)Vlcg>/Prkcq<tm1.1(KOMP)Vlcg>
- Entr1: Entr1<em1(IMPC)Mbp>/Entr1<em1(IMPC)Mbp>
- Fanci: Fanci<em2Szh>/Fanci<em2Szh> PMID:34373449
- Cnbd2: Cnbd2<tm1Dwac>/Cnbd2<tm1Dwac> PMID:24339785
- Hoxa10: Hoxa10<tm1Rilm>/Hoxa10<tm1Rilm> PMID:7700356; Hoxa10<tm1Ipc>/Hoxa10<tm1Ipc> PMID:7667266
- Spmap2: Spmap2<tm1Wen>/Spmap2<tm1Wen> PMID:12748127
- Alk: Alk<tm1.1Rhp>/Alk<tm1.1Rhp> PMID:25955180
- yahsmts6: yahsmts6/yahsmts6
- Upk1a: Upk1a<em2Mgef>/Upk1a<em2Mgef> PMID:36042152
- Adm2: Adm2<tm1.1(KOMP)Vlcg>/Adm2<tm1.1(KOMP)Vlcg>
- Top6bl (TOP6B like initiator of meiotic double strand breaks): Top6bl<em1Arte>/Top6bl<em2Arte> PMID:26917764; Top6bl<em2Arte>/Top6bl<em2Arte> PMID:26917764
- Plat: Plat<tm1.1(KOMP)Vlcg>/Plat<tm1.1(KOMP)Vlcg>
- Cdkn2c: Cdkn2c<tm1Yxi>/Cdkn2c<tm1Yxi> PMID:9744866
- Bcl2l2: Bcl2l2<Gt(ROSA)41Sor>/Bcl2l2<Gt(ROSA)41Sor> PMID:9500547
- Ppp2r1b: Ppp2r1b<tm1.2Yxy>/Ppp2r1b<tm1.2Yxy> PMID:33913576
- Aoc1l1 (amine oxidase copper containing 1-like 1): Aoc1l1<tm1.1(KOMP)Vlcg>/Aoc1l1<tm1.1(KOMP)Vlcg>
- Gpx1: Gpx1<tm1.1(KOMP)Vlcg>/Gpx1<tm1.1(KOMP)Vlcg>
- Patz1: Patz1<tm1Pchi>/Patz1<tm1Pchi> PMID:18241078
- Iqch: Iqch<em2Alfon>/Iqch<em2Alfon> PMID:36975404
- Gprc6a: Gprc6a<tm1Ldq>/Gprc6a<tm1Ldq> PMID:19050760
- Ppm1d: Ppm1d<tm1Lad>/Ppm1d<tm1Lad> PMID:11809801
- Ubtf: Ubtf<em1(IMPC)Mbp>/Ubtf<+>
- Tdrkh: Tdrkh<tm1.2Hfl>/Tdrkh<tm1.2Hfl> PMID:23714778
- Sycp2: Sycp2<tm1b(EUCOMM)Hmgu>/Sycp2<tm1b(EUCOMM)Hmgu>
- Pcgf2: Pcgf2<tm1b(KOMP)Mbp>/Pcgf2<+>
- Porcn: Porcn<tm1Vdv>/Y PMID:22412863
- Xpo4: Xpo4<em1Gshan>/Xpo4<+> PMID:36182935
- Pdp1: Pdp1<em1(IMPC)Mbp>/Pdp1<em1(IMPC)Mbp>
- Hdac2: Hdac2<Gt(W035F03)Joe>/Hdac2<Gt(W035F03)Joe> PMID:17909008
- S100a1: S100a1<em1(IMPC)Mbp>/S100a1<em1(IMPC)Mbp>
- C9orf72: C9orf72<tm1.1(KOMP)Mbp>/C9orf72<tm1.1(KOMP)Mbp>
- Zfp148: Zfp148<tm1Kii>/Zfp148<+> PMID:12524542
- Sox2: Sox2<tm1Rlb>/Sox2<+> PMID:16932809; Sox2<tm3(TK)Hoch>/Sox2<+> PMID:21982232
- Txlna: Txlna<tm1b(EUCOMM)Hmgu>/Txlna<tm1b(EUCOMM)Hmgu>
- Kit: Kit<W-42J>/Kit<+> PMID:7274658; Kit<Wads>/Kit<Wads> PMID:15731517; Kit<W-35J>/Kit<+> PMID:7274658; 13 more
- Agps: Agps<bs2>/Agps<bs2> PMID:21353609
- Tacr3: Tacr3<tm1Jasi>/Tacr3<tm1Jasi> PMID:22253416
- Tle3: Tle3<em1(IMPC)Mbp>/Tle3<em1(IMPC)Mbp>
- Bco2: Bco2<tm1Dnp>/Bco2<tm1Dnp> PMID:20962153
- Tdrd5: Tdrd5<tm1Sait>/Tdrd5<tm1Sait> PMID:21383078
- Faap20: Faap20<tm1(KOMP)Mbp>/Faap20<tm1(KOMP)Mbp> PMID:25917546
- Bend2: Bend2<em1Hncs>/0 PMID:35613276; Bend2<em3Hncs>/0 PMID:35613276
- Cnot7: Cnot7<tm1Tno>/Cnot7<tm1Tno> PMID:15107851; Cnot7<em1(IMPC)Rbrc>/Cnot7<em1(IMPC)Rbrc>
- H3f4: H3f4<em1Osb>/H3f4<em1Osb> PMID:28099840; H3f4<em1Aha>/H3f4<em1Aha> PMID:39624989
- Syce2: Syce2<em1(IMPC)Tcp>/Syce2<em1(IMPC)Tcp>
- Tial1: Tial1<tm1Mst>/Tial1<tm1Mst> PMID:9482885
- Brme1: Brme1<em1Hirok>/Brme1<em1Hirok> PMID:32345962; Brme1<em1Zhal>/Brme1<em1Zhal> PMID:32463460; Brme1<em1Amp>/Brme1<em1Amp> PMID:32845237
- Extl3: Extl3<em1(IMPC)Mbp>/Extl3<+>
- Spata2: Spata2<em1Jliu>/Spata2<em1Jliu> PMID:29025062
- Ybx3: Ybx3<tm1Ley>/Ybx3<tm1Ley> PMID:16954378
- Pms2: Pms2<tm1Lisk>/Pms2<tm1Lisk> PMID:20624957
- Mfsd1: Mfsd1<em1(IMPC)Tcp>/Mfsd1<em1(IMPC)Tcp>
- Hmga2: Hmga2<pg>/Hmga2<pg> PMID:14794889; Hmga2<pg-Tg40ACha>/Hmga2<pg-Tg40ACha> PMID:7958830; Hmga2<pg-Tg40ACha>/Hmga2<+> PMID:7958830
- Hsp90aa1: Hsp90aa1<Gt(XE444)Byg>/Hsp90aa1<Gt(XE444)Byg> PMID:21209834; Hsp90aa1<Tg(Tyr)2396BOve>/Hsp90aa1<Tg(Tyr)2396BOve>; Hsp90aa1<tm1.1Udon>/Hsp90aa1<tm1.1Udon> PMID:23213375
- Sack1h: Fam83h<em1(IMPC)Ccpcz>/Fam83h<em1(IMPC)Ccpcz>
- Csnk2a2: Csnk2a2<em1(IMPC)Mbp>/Csnk2a2<em1(IMPC)Mbp>
- Hsf2: Hsf2<tm1Miv>/Hsf2<tm1Miv> PMID:12748967; Hsf2<tm1Mmr>/Hsf2<tm1Mmr> PMID:12032072
- Sox30: Sox30<tm1a(KOMP)Wtsi>/Sox30<tm1a(KOMP)Wtsi> PMID:29247201; Sox30<em2Hncs>/Sox30<em2Hncs> PMID:29848638; Sox30<em1Laye>/Sox30<em1Laye> PMID:29866902
- Lst1: Lst1<tm1.1(KOMP)Vlcg>/Lst1<tm1.1(KOMP)Vlcg>
- Ube2j2: Ube2j2<em1(IMPC)Rbrc>/Ube2j2<em1(IMPC)Rbrc>
- Cep63 (centrosomal protein 63): Cep63<Gt(EUCE0251h11)Hmgu>/Cep63<Gt(EUCE0251h11)Hmgu> PMID:26158450
- Ubb: Ubb<tm1Rrk>/Ubb<tm1Rrk> PMID:18070917
- Cyp11a1: Cyp11a1<tm1Bcc>/Cyp11a1<tm1Bcc> PMID:12145347
- Parl: Parl<tm1.1Bdes>/Parl<tm1.1Bdes> PMID:16839884
- Nfe2l2: Nfe2l2<em1(IMPC)Ccpcz>/Nfe2l2<em1(IMPC)Ccpcz>
- Knstrn: Knstrn<tm1d(KOMP)Wtsi>/Knstrn<tm1d(KOMP)Wtsi> PMID:26667018
- Cer1: Cer1<em1(IMPC)Ccpcz>/Cer1<em1(IMPC)Ccpcz>
- Zmym3: Zmym3<em1Hncs>/Zmym3<em1Hncs> PMID:28661483
- Otx1: Otx1<tm1Asim>/Otx1<tm1Asim> PMID:9477321
- Ch25h: Ch25h<tm1.1(KOMP)Vlcg>/Ch25h<tm1.1(KOMP)Vlcg>
- Egr4 (early growth response 4): Egr4<tm1Jmi>/Egr4<tm1Jmi> PMID:10529423
- Selenot: Selenot<em1(IMPC)Mbp>/Selenot<em1(IMPC)Mbp>
- Ak7 (adenylate kinase 7): Ak7<em1(IMPC)Ccpcz>/Ak7<+>
- Rapgef5 (Rap guanine nucleotide exchange factor (GEF) 5): Rapgef5<em1(IMPC)H>/Rapgef5<em1(IMPC)H>
- Pramel12: Pramel12<em1(IMPC)Mbp>/Pramel12<em1(IMPC)Mbp>
- Baiap2: Baiap2<tm1b(KOMP)Wtsi>/Baiap2<+>
- Tst: Tst<tm1(KOMP)Vlcg>/Tst<tm1(KOMP)Vlcg>
- Fbxw18: Fbxw18<em1(IMPC)Ccpcz>/Fbxw18<+>; Fbxw18<em1(IMPC)Ccpcz>/Fbxw18<em1(IMPC)Ccpcz>
- Tusc2: Tusc2<tm1Avi>/Tusc2<tm1Avi> PMID:28351997
- Shoc1: Shoc1<tm2Rjpz>/Shoc1<tm2Rjpz> PMID:29742103
- Pdk1: Pdk1<tm1.1(KOMP)Vlcg>/Pdk1<tm1.1(KOMP)Vlcg>
- Larp1: Larp1<em1(IMPC)Mbp>/Larp1<+>
- Insl6: Insl6<tm1Imad>/Insl6<tm1Imad> PMID:19520787
- Chfr: Chfr<tm1a(KOMP)Wtsi>/Chfr<tm1a(KOMP)Wtsi>
- Cyp26b1 (cytochrome P450, family 26, subfamily b, polypeptide 1): Cyp26b1<tm1.1Ptk>/Cyp26b1<tm1.1Ptk> PMID:17584971
- Rhag (Rh associated glycoprotein): Rhag<em1(IMPC)Ccpcz>/Rhag<em1(IMPC)Ccpcz>
- Fshb: Fshb<tm1Zuk>/Fshb<tm1Zuk> PMID:9020850
- Pramel1: Pramel1<em1Liuw>/Pramel1<em1Liuw> PMID:37781892
- Swsap1: Swsap1<em1(IMPC)Mbp>/Swsap1<em1(IMPC)Mbp>
- Sacm1l: Sacm1l<tm1b(KOMP)Wtsi>/Sacm1l<+>
- Msh5: Msh5<tm1Rak>/Msh5<tm1Rak> PMID:9916805
- Pcnt: Pcnt<em1(IMPC)Mbp>/Pcnt<+>
- Cdh11: Cdh11<em1(IMPC)Mbp>/Cdh11<em1(IMPC)Mbp>
- Gnrh1: Gnrh1<hpg>/Gnrh1<hpg> PMID:198666
- Ncoa1: Ncoa1<tm1Bwo>/Ncoa1<tm1Bwo> PMID:9506940
- Stag3 (STAG3 cohesin complex component): Stag3<tm1e.1(KOMP)Wtsi>/Stag3<tm1e.1(KOMP)Wtsi>
- Dnaja1: Dnaja1<tm1Kate>/Dnaja1<tm1Kate> PMID:15660130
- yahsmts2: yahsmts2/yahsmts2
- Hcls1: Hcls1<em1(IMPC)Ccpcz>/Hcls1<em1(IMPC)Ccpcz>
- Bsg: Bsg<tm1Tmu>/Bsg<tm1Tmu> PMID:23727514
- Hsf2bp: Hsf2bp<tm1b(EUCOMM)Hmgu>/Hsf2bp<tm1b(EUCOMM)Hmgu>; Hsf2bp<em1Roka>/Hsf2bp<em1Roka> PMID:31242413; Hsf2bp<em2Amp>/Hsf2bp<em2Amp> PMID:32845237; 1 more
- Mael: Mael<tm1Bort>/Mael<tm1Bort> PMID:18694567
- Tmem45a: Tmem45a<em1(IMPC)Mbp>/Tmem45a<em1(IMPC)Mbp>
- Mei4: Mei4<em1(IMPC)Mbp>/Mei4<em1(IMPC)Mbp>
- Rpe: Rpe<em1(IMPC)Mbp>/Rpe<+>
- Morc1: Morc1<Tg(Tyr)1Az>/Morc1<Tg(Tyr)1Az> PMID:9826705; Morc1<Tg(Tyr)1Az>/Morc1<Tg(Tyr)1Az> PMID:26275923
- Trip13: Trip13<Gt(RRB047)Byg>/Trip13<Gt(RRB047)Byg> PMID:17696610; Trip13<Gt(CH0621)Wtsi>/Trip13<Gt(CH0621)Wtsi> PMID:20711356
- Hormad1: Hormad1<tm1Rajk>/Hormad1<tm1Rajk> PMID:21079677
- Rpap3: Rpap3<em1(IMPC)Mbp>/Rpap3<+>
- Prss35: Prss35<em1(IMPC)Ccpcz>/Prss35<em1(IMPC)Ccpcz>
- Nr0b1: Nr0b1<tm1.1Lja>/Y PMID:9843206
- Golga2: Golga2<tm1.2Baos>/Golga2<tm1.2Baos> PMID:28055014
- Fus (fused in sarcoma): Fus<tm1(DDIT3)Dron>/Fus<tm1(DDIT3)Dron> PMID:10654943
- Dmrtb1: Dmrtb1<tm1.1Zark>/Dmrtb1<tm1.1Zark> PMID:25249458
- Mei1: Mei1<m1Jcs>/Mei1<m1Jcs> PMID:10700192
- Ccne2 (cyclin E2): Ccne2<tm1Pisc>/Ccne2<tm1Pisc> PMID:12941272; Ccne2<tm1Boa>/Ccne2<tm1Boa> PMID:12970191
- Ar: Ar<Tfm>/Y PMID:5452809; Ar<tm1.1Verh>/Y PMID:14745012; Ar<tm1.1Reb>/Y PMID:14701682; 4 more
- Dfb: Dfb/Dfb<+>
- Trappc1: Trappc1<em1(IMPC)Mbp>/Trappc1<+>
- Gm5148: Gm5148<em1(IMPC)Ccpcz>/Gm5148<+>
- Kpna2 (karyopherin subunit alpha 2): Kpna2<em1(IMPC)Mbp>/Kpna2<+>
- Fkbp6: Fkbp6<tm1Pngr>/Fkbp6<tm1Pngr> PMID:12764197
- Brd7: Brd7<tm1.2Ligy>/Brd7<tm1.2Ligy> PMID:26878912
- Psmb11: Psmb11<em1(IMPC)Ccpcz>/Psmb11<em1(IMPC)Ccpcz>
- Dnd1: Dnd1<Ter>/Dnd1<Ter> PMID:3860691; Dnd1<Ter>/Dnd1<+> PMID:3860691
- Katnb1: Katnb1<taily>/Katnb1<taily> PMID:22654669
- Fancl: Fancl<gcd>/Fancl<gcd> PMID:1924340; Fancl<gcd>/Fancl<tm1Ceb> PMID:12417526; Fancl<tm1Ceb>/Fancl<tm1Ceb> PMID:12417526
- Fam221a: Fam221a<em1(IMPC)Ccpcz>/Fam221a<em1(IMPC)Ccpcz>
- Poc5: Poc5<em1(IMPC)Tcp>/Poc5<em1(IMPC)Tcp>
- Bmpr1b: Bmpr1b<em1(IMPC)Mbp>/Bmpr1b<em1(IMPC)Mbp>
- Kansl1l: Kansl1l<tm1b(EUCOMM)Wtsi>/Kansl1l<tm1b(EUCOMM)Wtsi>
- Ranbp2: Ranbp2<tm1.1(KOMP)Vlcg>/Ranbp2<+>
- Tmem119: Tmem119<tm1.1(KOMP)Vlcg>/Tmem119<tm1.1(KOMP)Vlcg>
- Nek1: Nek1<kat-2J>/Nek1<kat-2J> PMID:9070925
- Six5: Six5<tm1Rdd>/Six5<tm1Rdd> PMID:15163633
- Kash5: Kash5<tm1b(KOMP)Wtsi>/Kash5<tm1b(KOMP)Wtsi> PMID:24062341
- Stk35 (serine/threonine kinase 35): Stk35<tm1Kll>/Stk35<tm1Kll> PMID:29970477
- Htr1b: Htr1b<tm1Rhn>/Htr1b<tm1Rhn> PMID:11790410
- Wwox: Wwox<tm1Ria>/Wwox<tm1Ria> PMID:18974271
- Fshr: Fshr<tm1Saco>/Fshr<tm1Saco> PMID:9811848
- Scml2: Scml2<em1Shnk>/Scml2<em1Shnk> PMID:25703348; Scml2<em2Shnk>/Scml2<em2Shnk> PMID:25703348; Scml2<em1(IMPC)Rbrc>/Y
- Slitrk1: Slitrk1<tm1.1(KOMP)Vlcg>/Slitrk1<tm1.1(KOMP)Vlcg>
- Cenpb: Cenpb<tm1Khac>/Cenpb<tm1Khac> PMID:9548711; Cenpb<tm1Khac>/Cenpb<tm1Khac> PMID:10645947
- Boll: Boll<tm1Eyx>/Boll<tm1Eyx> PMID:20335278
- Ssmem1: Ssmem1<em1Osb>/Ssmem1<em1Osb> PMID:32301969
- Tdrd9: Tdrd9<tm1.1Chum>/Tdrd9<tm1.1Chum> PMID:20059948
- Hhat: Hhat<Tg(TFAP2A-cre)1Will>/Hhat<Tg(TFAP2A-cre)1Will> PMID:24784881
- Meis3 (Meis homeobox 3): Meis3<tm1b(EUCOMM)Hmgu>/Meis3<tm1b(EUCOMM)Hmgu>
- Krt72: Krt72<em1(IMPC)Ccpcz>/Krt72<em1(IMPC)Ccpcz>
- Tmprss2: Tmprss2<em1(IMPC)Ccpcz>/Tmprss2<em1(IMPC)Ccpcz>
- Gigyf2: Gigyf2<tm1b(EUCOMM)Wtsi>/Gigyf2<tm1b(EUCOMM)Wtsi>
- Wdr62: Wdr62<em1(IMPC)Tcp>/Wdr62<em1(IMPC)Tcp>; Wdr62<tm3a(EUCOMM)Hmgu>/Wdr62<tm3a(EUCOMM)Hmgu> PMID:34059773
- Rfx2: Rfx2<tm1.1Wrth>/Rfx2<tm1.1Wrth> PMID:26162102; Rfx2<tm1.2Wrth>/Rfx2<tm1.2Wrth> PMID:26162102; Rfx2<tm1Hncs>/Rfx2<tm1Hncs> PMID:26853561
- Adamtsl2: Adamtsl2<stb>/Adamtsl2<stb> PMID:5713631
- Cbx3: Cbx3<tm1Pbs>/Cbx3<tm1Pbs> PMID:20423503
- Fancg: Fancg<tm1Faw>/Fancg<tm1Faw> PMID:11823446
- Crem: Crem<tm1Gsc>/Crem<tm1Gsc> PMID:8600391
- Il25: Il25<em1(IMPC)Mbp>/Il25<em1(IMPC)Mbp>
- Fhl5: Fhl5<tm1Saco>/Fhl5<tm1Saco> PMID:15247423
- Tmem240: Tmem240<em1(IMPC)Ccpcz>/Tmem240<em1(IMPC)Ccpcz>
- Fkbp4: Fkbp4<em1(IMPC)Mbp>/Fkbp4<em1(IMPC)Mbp>
- Peg3: Peg3<tm1a(EUCOMM)Hmgu>/Peg3<+> PMID:24391757
- Tcf25: Tcf25<em1(IMPC)Mbp>/Tcf25<em1(IMPC)Mbp>
- Ovol1: Ovol1<tm1Efu>/Ovol1<tm1Efu> PMID:9808631
- Dbndd2: Dbndd2<tm1b(EUCOMM)Wtsi>/Dbndd2<tm1b(EUCOMM)Wtsi>
- Tyro3: Tyro3<em1(IMPC)Ccpcz>/Tyro3<em1(IMPC)Ccpcz>
- Hsf5: Hsf5<em1Asla>/Hsf5<em1Asla> PMID:37206036
- Rapgef6: Rapgef6<tm1.1Tkat>/Rapgef6<tm1.1Tkat> PMID:24491570
- Galnt3: Galnt3<tm1Tok>/Galnt3<tm1Tok> PMID:23052838
- Folr1: Folr1<tm1.1(KOMP)Vlcg>/Folr1<+>
- Drd2: Drd2<tm1Ebo>/Drd2<tm1Ebo> PMID:7566118
- Ggt1: Ggt1<tm1Zuk>/Ggt1<tm1Zuk> PMID:11089562
- Ptp4a2: Ptp4a2<Gt(AQ0673)Wtsi>/Ptp4a2<Gt(AQ0673)Wtsi> PMID:24371141; Ptp4a2<em1(IMPC)Tcp>/Ptp4a2<em1(IMPC)Tcp>
- Kiss1r: Kiss1r<tm1Coll>/Kiss1r<tm1Coll> PMID:14573733; Kiss1r<Gt1Stei>/Kiss1r<Gt1Stei> PMID:17978050; Kiss1r<tm1.1Lex>/Kiss1r<tm1.1Lex> PMID:22067321
- yahsmts: yahsmts/yahsmts
- Cfap65: Cfap65<em1Yqt>/Cfap65<em1Yqt> PMID:34231842
- Ranbp9: Ranbp9<Gt(RHA056)Byg>/Ranbp9<Gt(RHA056)Byg> PMID:21561988
- Vps13b: Vps13b<tm1.2Ics>/Vps13b<tm1.2Ics> PMID:31218450
- Rec8: Rec8<mei8>/Rec8<mei8> PMID:15515002
- Setx: Setx<tm1.1Mfl>/Setx<tm1.1Mfl> PMID:23593030; Setx<tm1b(EUCOMM)Wtsi>/Setx<tm1b(EUCOMM)Wtsi>
- Mrnip (MRN complex interacting protein): Mrnip<em1Nju>/Mrnip<em1Nju> PMID:33689881
- Gabrr2: Gabrr2<tm1b(KOMP)Wtsi>/Gabrr2<tm1b(KOMP)Wtsi>
- Mvk: Mvk<em1(IMPC)Tcp>/Mvk<+>
- Rbmxl2: Rbmxl2<tm1.2Dell>/Rbmxl2<tm1.2Dell> PMID:30674417
- Tert: Tert<tm2.1Rdp>/Tert<tm2.1Rdp> PMID:21113150
- Alkbh1: Alkbh1<tm1Klng>/Alkbh1<tm1Klng> PMID:21072209
- Cul4a: Cul4a<tm1.2Pra>/Cul4a<tm1.2Pra> PMID:21291880; Cul4a<tm1b(EUCOMM)Hmgu>/Cul4a<tm1b(EUCOMM)Hmgu>
- Pgap6: Pgap6<em1(IMPC)Mbp>/Pgap6<+>
- Foxc1: Foxc1<tm1Blh>/Foxc1<tm1Blh> PMID:16412416
- Pth2: Pth2<tm1Vlcg>/Pth2<tm1Vlcg> PMID:18483145
- Rac1: Rac1<em1(IMPC)Mbp>/Rac1<+>
- Klhl10: Klhl10<tm1Zuk>/Klhl10<+> PMID:15136734
- Ptgis (prostaglandin I2 (prostacyclin) synthase): Ptgis<em1(IMPC)Mbp>/Ptgis<em1(IMPC)Mbp>
- 4930447C04Rik: 4930447C04Rik<em1Amp>/4930447C04Rik<em1Amp> PMID:27796301
- Scaper (S phase cyclin A-associated protein in the ER): Scaper<tm1a(EUCOMM)Hmgu>/Scaper<tm1a(EUCOMM)Hmgu> PMID:32510560
- Ehd4: Ehd4<tm1.1Haba>/Ehd4<tm1.1Haba> PMID:20213691
- Hfm1 (helicase for meiosis 1): Hfm1<Gt(OST347241)Lex>/Hfm1<Gt(OST347241)Lex> PMID:23555294
- Ccdc88c: Ccdc88c<tm1.1(KOMP)Mbp>/Ccdc88c<tm1.1(KOMP)Mbp>
- Sohlh2: Sohlh2<tm1Fkh>/Sohlh2<tm1Fkh> PMID:18339773
- Psma8: Psma8<em1Yuc>/Psma8<em1Yuc> PMID:31358751; Psma8<em1(IMPC)Tcp>/Psma8<em1(IMPC)Tcp>
- Taf4b: Taf4b<tm1Rtj>/Taf4b<tm1Rtj> PMID:15774719
- Fbxo43: Fbxo43<tm1.2Kald>/Fbxo43<tm1.2Kald> PMID:28723571
- Lmtk2: Lmtk2<tm1Tya>/Lmtk2<tm1Tya> PMID:17158803; Lmtk2<em1(IMPC)Mbp>/Lmtk2<em1(IMPC)Mbp>
- Rad50: Rad50<tm4.1Jpt>/Rad50<+> PMID:24532689
- P2rx2: P2rx2<tm1b(EUCOMM)Hmgu>/P2rx2<tm1b(EUCOMM)Hmgu>
- Nlrp9b: Nlrp9b<tm1b(KOMP)Wtsi>/Nlrp9b<tm1b(KOMP)Wtsi>
- Sgpl1: Sgpl1<Gt(ROSA)78Sor>/Sgpl1<Gt(ROSA)78Sor> PMID:19056881; Sgpl1<tm1.1(KOMP)Vlcg>/Sgpl1<+>
- Hoxa11: Hoxa11<tm1Ssp>/Hoxa11<tm1Ssp> PMID:7789268
- Pot1b: Pot1b<tm1.1Schg>/Pot1b<tm1.1Schg> PMID:18936156
- Zfp474: Zfp474<em1(IMPC)Ccpcz>/Zfp474<em1(IMPC)Ccpcz>
- Phf13: Phf13<Gt(XB691)Byg>/Phf13<Gt(XB691)Byg> PMID:21852425
- Loricrin: Loricrin<tm1.1(KOMP)Vlcg>/Loricrin<tm1.1(KOMP)Vlcg>; Loricrin<tm1.1(KOMP)Vlcg>/Loricrin<+>
- Cntd1: Cntd1<tm1e.1(KOMP)Wtsi>/Cntd1<tm1e.1(KOMP)Wtsi> PMID:24891606; Cntd1<em1(IMPC)Mbp>/Cntd1<em1(IMPC)Mbp>
- Adarb2: Adarb2<em1(IMPC)Tcp>/Adarb2<em1(IMPC)Tcp>
- Mdc1: Mdc1<Gt(OST441263)Lex>/Mdc1<Gt(OST441263)Lex> PMID:16427009
- Syce1: Syce1<tm1Hgu>/Syce1<tm1Hgu> PMID:19247432; Syce1<em1Rrca>/Syce1<em1Rrca> PMID:32402064
- Piwil4: Piwil4<tm1Ghan>/Piwil4<tm1Ghan> PMID:17395546
- Rnf138: Rnf138<tm1.1Lwan>/Rnf138<tm1.1Lwan> PMID:28518149
- Cga: Cga<tm1Sac>/Cga<tm1Sac> PMID:7544315
- Zfp541: Zfp541<em1Fcw>/Zfp541<em1Fcw> PMID:35341968
- Ewsr1 (Ewing sarcoma breakpoint region 1): Ewsr1<tm1Sblee>/Ewsr1<tm1Sblee> PMID:17415412
- Helq: Helq<Gt(RRF112)Byg>/Helq<Gt(RRF112)Byg> PMID:24005329; Helq<em1(IMPC)Mbp>/Helq<em1(IMPC)Mbp>
- Plppr5: Plppr5<em1(IMPC)Ccpcz>/Plppr5<em1(IMPC)Ccpcz>
- Greb1l: Greb1l<em1Cjea>/Greb1l<em1Cjea> PMID:29100091
- Upf3a: Upf3a<em1(IMPC)Mbp>/Upf3a<em1(IMPC)Mbp>
- Stx2: Stx2<repro34>/Stx2<repro34> PMID:18277055
- Ggnbp2: Ggnbp2<Gt(IST12476F10)Tigm>/Ggnbp2<Gt(IST12476F10)Tigm> PMID:28823874
- Polg: Polg<tm1.1Lrsn>/Polg<tm1.1Lrsn> PMID:15164064
- Nkd1 (naked cuticle 1): Nkd1<tm1Tko>/Nkd1<tm1Tko> PMID:15546883
- Wfdc15a: Wfdc15a<em1Ohbo>/Wfdc15a<em1Ohbo> PMID:39222051
- Plekha1: Plekha1<Gt(ROSA)82Sor>/Plekha1<Gt(ROSA)82Sor> PMID:19056881; Plekha1<tm1b(EUCOMM)Hmgu>/Plekha1<tm1b(EUCOMM)Hmgu>
- Cep250: Cep250<em1Glvr>/Cep250<em1Glvr> PMID:35127699; Cep250<tm1b(EUCOMM)Wtsi>/Cep250<tm1b(EUCOMM)Wtsi> PMID:35599622
- Fxr1: Fxr1<tm1Dln>/Fxr1<tm1Dln> PMID:15128702
- Fads1: Fads1<tm1.1(KOMP)Vlcg>/Fads1<tm1.1(KOMP)Vlcg>
- Scel: Scel<em1(IMPC)Ccpcz>/Scel<em1(IMPC)Ccpcz>
- Calb1: Calb1<em1(IMPC)Ccpcz>/Calb1<em1(IMPC)Ccpcz>
- Cygb: Cygb<tm1b(EUCOMM)Wtsi>/Cygb<tm1b(EUCOMM)Wtsi>
- Nphp1: Nphp1<tm1.1(KOMP)Vlcg>/Nphp1<tm1.1(KOMP)Vlcg>
- Krt33b: Krt33b<em1(IMPC)Ccpcz>/Krt33b<em1(IMPC)Ccpcz>
- Xkr8: Xkr8<tm1.2Osa>/Xkr8<tm1.2Osa> PMID:31712393
- jg: jg/jg
- Nkapl: Nkapl<tm1(KOMP)Vlcg>/Nkapl<tm1(KOMP)Vlcg> PMID:25875095
- yahsmts5: yahsmts5/yahsmts5
- Klhl6: Klhl6<em1(IMPC)Ccpcz>/Klhl6<em1(IMPC)Ccpcz>
- Foxp3: Foxp3<sf>/Y; Foxp3<sf>/Y PMID:2053595
- Gtsf1: Gtsf1<tm1Miya>/Gtsf1<tm1Miya> PMID:19735653
- Or1e21: Or1e21<em1(IMPC)Mbp>/Or1e21<em1(IMPC)Mbp>
- Cyct: Cyct<tm1Jlm>/Cyct<tm1Jlm> PMID:12101247
- Aspm: Aspm<tm1.2Kxi>/Aspm<tm1.2Kxi> PMID:24220505
- Spata16: Spata16<em2Osb>/Spata16<em2Osb> PMID:29065458
- Mogat2: Mogat2<em1(IMPC)Mbp>/Mogat2<em1(IMPC)Mbp>
- Ccnd2: Ccnd2<tm1b(KOMP)Mbp>/Ccnd2<tm1b(KOMP)Mbp>
- Clpp (caseinolytic mitochondrial matrix peptidase proteolytic subunit): Clpp<Gt(IST11134F10)Tigm>/Clpp<Gt(IST11134F10)Tigm> PMID:23851121; Clpp<Gt(IST13563G11)Tigm>/Clpp<Gt(IST13563G11)Tigm> PMID:23851121
- Crx: Crx<em1(IMPC)Ccpcz>/Crx<em1(IMPC)Ccpcz>
- Lypd6: Lypd6<tm1b(KOMP)Wtsi>/Lypd6<+>
- Tafazzin: Tafazzin<tm1Dost>/Y PMID:26114544
- Gm17266: Gm17266<em1Osb>/Gm17266<em1Osb> PMID:38697008
- Mcm8 (minichromosome maintenance 8 homologous recombination repair factor): Mcm8<tm1.1Geno>/Mcm8<tm1.1Geno> PMID:22771120
- Fbxo47: Fbxo47<em1Keish>/Fbxo47<em1Keish> PMID:35310947
- Endog: Endog<tm1.1(KOMP)Vlcg>/Endog<tm1.1(KOMP)Vlcg>
- Prdm5: Prdm5<em1(IMPC)Tcp>/Prdm5<em1(IMPC)Tcp>
- Ythdc2: Ythdc2<em1Chhe>/Ythdc2<em1Chhe> PMID:28809393; Ythdc2<em2Chhe>/Ythdc2<em2Chhe> PMID:28809393
- hubb: hubb/hubb PMID:4086788
- Faiml: Faiml<em1Smtb>/Faiml<em1Smtb> PMID:34326397
- Canx: Canx<tm1.1Osb>/Canx<tm1.1Osb> PMID:26388295
- Csf3r: Csf3r<tm1.1(KOMP)Vlcg>/Csf3r<+>
- Bambi: Bambi<tm1.1(KOMP)Vlcg>/Bambi<tm1.1(KOMP)Vlcg>
- Ccnb1ip1: Ccnb1ip1<mei4>/Ccnb1ip1<mei4> PMID:12855593
- Mfng: Mfng<em1(IMPC)Ccpcz>/Mfng<em1(IMPC)Ccpcz>
- Acox1: Acox1<tm1Jkr>/Acox1<tm1Jkr> PMID:8798738
- Tacstd2: Tacstd2<em1(IMPC)Mbp>/Tacstd2<em1(IMPC)Mbp>
- Rnf17: Rnf17<tm1Jw>/Rnf17<tm1Jw> PMID:16093322
- Hmox1: Hmox1<tm1Poss>/Hmox1<tm1Poss> PMID:9380735
- Pfdn5: Pfdn5<nmf5a>/Pfdn5<nmf5a> PMID:20956523
- Fgd3: Fgd3<em1(IMPC)Ccpcz>/Fgd3<em1(IMPC)Ccpcz>
- Gga1: Gga1<tm1.1(KOMP)Vlcg>/Gga1<tm1.1(KOMP)Vlcg>
- Mcm9: Mcm9<Gt(AW0655)Wtsi>/Mcm9<Gt(AW0655)Wtsi> PMID:21987787; Mcm9<Gt(XG743)Byg>/Mcm9<Gt(XG743)Byg> PMID:21987787; Mcm9<Gt(AW0655)Wtsi>/Mcm9<Gt(XG743)Byg> PMID:21987787
- Csnk1g2: Csnk1g2<em1Xidw>/Csnk1g2<em1Xidw> PMID:33206046
- Rbm46: Rbm46<em1Rpc>/Rbm46<em1Rpc> PMID:36129965
- Cfap119: Cfap119<em1Gaof>/Cfap119<em1Gaof> PMID:37601242
- Mlh3: Mlh3<tm1Lpkn>/Mlh3<tm1Lpkn> PMID:12091911
- Sinhcaf: Sinhcaf<em1(IMPC)Ccpcz>/Sinhcaf<+>
- Zfp296 (zinc finger protein 296): Zfp296<tm1Miya>/Zfp296<tm1Miya> PMID:28963472
- Nhsl1: Nhsl1<tm1.1(KOMP)Vlcg>/Nhsl1<tm1.1(KOMP)Vlcg>
- Trappc2l: Trappc2l<em1(IMPC)Mbp>/Trappc2l<em1(IMPC)Mbp>
- Ccdc183: Ccdc183<em1Osb>/Ccdc183<em1Osb> PMID:37882665
- Adipor2: Adipor2<tm1b(EUCOMM)Hmgu>/Adipor2<tm1b(EUCOMM)Hmgu>
- Tex46: Tex46<em1Ncvc>/Tex46<em1Ncvc> PMID:38516277
- Gal3st1: Gal3st1<em1(IMPC)Rbrc>/Gal3st1<em1(IMPC)Rbrc>
- Slc12a2: Slc12a2<tm1Bhk>/Slc12a2<tm1Bhk> PMID:10683373; Slc12a2<tm2Bhk>/Slc12a2<tm2Bhk> PMID:10683373
- Rad21l: Rad21l<tm1Amp>/Rad21l<tm1Amp> PMID:21743440; Rad21l<tm1Yow>/Rad21l<tm1Yow> PMID:24589552
- Usp1: Usp1<tm1.1Ada>/Usp1<tm1.1Ada> PMID:19217432

Further genes annotated to more specific terms (200):
Adad2, Adamts16, Adgb, Ago4, Agtpbp1, Ahr, Akap9, Arl4a, Arsa, Asz1, Atat1, Atr, Bax, Bcorl1, Bmal1, Bmyc, Brdt, Cadm1, Camk4, Ccna1, Cdkn2a, Cdkn2d, Celsr1, Cep131, Chd7,
Chtf18, Cib1, Cib4, Cks2, Cpeb1, Crisp4, Cst8, Ctsl, Cyp19a1, Dbf, Dcun1d1, Ddhd1, Ddx25, Ddx4, Dedd, Dynlt2a1, E2f1, Ebf2, Egr1, Ehd1, Eif2s2, Eif2s3y, Elovl2, Emc10, Eno4,
Esr1, Fads2, Fam170a, Fancc, Fance, Fbxo38, Fbxo7, Fgf9, fit5, Fndc3a, Foxa3, Fyn, Gal, Ghr, Gt(ROSA)26Sor, Gtf2a1, Guf1, Gy, Henmt1, Hip1, Hprt1, Hsd17b3, Hspa2, Hspa4, Ide,
Inhba, Islr, Katnal1, Kctd19, Kif18a, Kiss1, Kitl, Kl, Lama2, Lancl1, Lep, Lgals3, Limk2, Lrat, Lrguk, Map2, Mark2, Meiosin, Mkrn2, Mlx, Mns1, Msh4, Nanos2, Nanos3, Ncoa2,
Nkx2-1, Nos1, Nr2c2, Nxf2, Odf4, olt, Orai1, Otx2, Pafah1b2, Papolb, Pax8, Pcsk1, Pcyt1b, Pex7, Pias2, Pin1, Piwil1, Piwil2, Pldi, Prdm1, Prdx4, Prokr2, Prr19, Psap, Psmc3ip,
Ptdss2, Pum1, Pum2, Rad18, Rad51ap2, Rad51c, Rbm5, Rec114, repro14, repro19, repro20, repro21, repro26, repro36, repro46, Rfwd3, Rhobtb3, Rimklb, Rnf212, Ror2, Rpl10l, Rpl39l, Rxfp1, Safb, Septin12,
Sh2b1, Shcbp1l, Siglech, Sirt1, Slc26a4, Smc1b, smk, Smyd4, Snord50a, Snord50b, Snrpe, Sohlh1, Sox3, Sox8, Spdya, Spocd1, Sppl2c, Strbp, Stub1, Sult1e1, Sycp1, Sycp3, Taf7l, Tasp1, Terc,
Tex15, Tgfb2, Tinf2, Tkt, Tmem203, Tmf1, Tnf, Tpst2, Tsc22d3, Tsga8, Tspyl5, Ube2b, Ube3a, Usp17lc, Utp14b, Vdac3, Vgf, Vps54, Xpa, Zc3hc1, Zdhhc19, Zfp110, Zfp384, Zfp42, Zswim7

Identifier: MP:0001147
Synonyms: decreased testis size; microorchidism; microrchidia; reduced testis size; small male gonad; small testes
Parent terms: is a small gonad; is a abnormal testis size
Child terms with annotated genes: testis hypoplasia (28); testicular atrophy (61); decreased testis weight (340)
